microRNA set: negative regulation of DNA biosynthetic process (GO:2000279)
Species: Rattus norvegicus
Database: miEAA, GO Annotations indirect mature

microRNAs (8):
rno-miR-99a-5p, rno-miR-181a-5p, rno-miR-30b-5p, rno-miR-494-3p, rno-miR-1-3p, rno-miR-30a-5p, rno-miR-34a-5p, rno-miR-30c-5p
